VWA5B2 (Homo sapiens): relations recorded in curated interaction databases

VWA5B2 interacts with BAG2 (BioGRID) [PMID 33961781]; CDRT15P3 (BioGRID) [PMID 33961781]; COMMD5 (BioGRID) [PMID 33961781]; D2HGDH (BioGRID) [PMID 33961781]; LOXL4 (BioGRID) [PMID 33961781]; RAB3A (IntAct/BioGRID) [PMID 26186194, 28514442, 33961781]; SPRYD7 (BioGRID) [PMID 33961781]; TOP3B (BioGRID) [PMID 35748872]; TRIM35 (BioGRID) [PMID 33961781]; XRN1 (BIND/IntAct/BioGRID) [PMID 15231747].